# peptide antigen assembly with MHC class II protein complex

Organism: Homo sapiens
Source: Harmonizome dataset GO Biological Process Annotations 2023
Set type: biological process
Association: gene-biological process associations from curated gene annotations
Measurement: association by literature curation

The binding of a peptide to the antigen binding groove of an MHC class II protein complex. (Gene Ontology, GO_0002503)

Genes (15):
HLA-DQA2, HLA-DQB2, HLA-DRB4, HLA-DRB5, HLA-DRA, HLA-DRB3, HLA-DQA1, B2M, HLA-DMB, HLA-DOB, GNAO1, HLA-DMA, HLA-DOA, HLA-DRB1, HLA-DPA1

Link: http://amigo.geneontology.org/amigo/term/GO_0002503
